Factor: Lpt (Lost PHDs of trr)
Organism: Drosophila melanogaster
Source: GTRD 18.06 (part 2 of 2)
Method: at least one ChIP-seq meta-cluster of the factor in the promoter, -1000 to +100 bp from the transcription start site

Bound genes, continued:
GatB, gb, Gbeta13F, Gbeta76C, Gbs-76A, GC1, GCC185, Gclc, Gcn5, GCS2alpha, GCS2beta, Gdap2, Gdh, Gdi, gdl, gdl-ORF39, Gem2, Gen, gfzf, Gga, ghi, GIIIspla2, Gint3, gish, Git,
Gk1, Gk2, GLaz, GlcAT-S, glec, Gli, GlnRS, glo, Glo1, glu, GluProRS, Glut4EF, Glyp, GlyRS, Glys, GM130, Gmd, Gmer, GMF, Gmppa, Gmppb, GNBP3, Gnpat, Gnptab, gny,
goe, Golgin104, Golgin245, Golgin97, Gorab, Gos28, Got1, Gp150, Gp93, Gpat4, Gpdh1, gpp, Gprk2, Gr63a, Graf, GramD1B, Grasp65, grau, grh, Grip71, Grip84, Grip91, GrlHz, grn, grnd,
gro, grp, Grp170, grsm, Grx3, Gs2, GstD1, GstE13, GstE14, GstT4, Gtpx, Gug, gukh, gw, GXIVsPLA2, Gyc76C, Gycbeta100B, Gyf, gzl, H, H15, H2.0, Hacd2, Hacl, Hakai,
hang, Hap40, hay, HBS1, Hcf, hd, HDAC4, hdly, hdm, Hecw, Hel25E, Hel89B, Helz, Hem, HemK1, HemK2, heph, her, Herp, Hers, Hexim, Hexo2, Hgsnat, Hibch, hid,
HINT1, HIP-R, Hip1, Hip14, Hipk, Hira, His2Av, His3.3A, His4r, HisCl1, HisRS, hiw, Hk, Hmbs, Hmgcr, HmgD, HmgZ, Hmr, Hmt-1, Hmt4-20, Hmu, hng1, hng2, HnRNP-K, Ho,
hob, hop, Hou, how, HP1c, HP5, Hpf1, hpo, hppy, hpRNA:CR18854, HPS1, HPS4, Hr38, Hr39, Hr96, Hrb27C, Hrb87F, Hrb98DE, hrg, Hrs, Hs2st, Hs6st, Hsc70-3, Hsc70-4, Hsdl2,
Hsf, Hsl, Hsp110, Hsp22, Hsp26, Hsp27, Hsp68, Hsp70Ba, Hsp83, HSPC300, hth, htk, HtrA2, hts, htt, Hus1-like, HUWE1, Hyccin, Hydr1, Hydr2, hyx, ICA69, Ice2, icln, Ide,
Idgf2, Idh, Idh3b, Idh3g, if, ifc, IFT52, Ih, IleRS, Ilk, imd, Imp, Impbeta11, inaE, inc, Incenp, indra, Ing3, Ing5, Ino80, InR, IntS1, IntS11, IntS12, IntS2,
IntS6, IntS8, inv, Invadolysin, Ip259, IP3K1, Ip6k, IPIP, Ipk1, Ipk2, iPLA2-VIA, Ipp, Ir60b, Ir60e, Irbp, Irbp18, Irc, Ire1, Irp-1A, Iru, IscU, Isha, Ist1, Itgbn, ITP,
jagn, janA, janB, jar, Jarid2, Jasper, jb, jbug, jet, Jheh1, jigr1, JIL-1, jim, jing, JMJD4, JMJD6, JMJD7, Jon65Ai, jp, Jra, js, JTBR, jub, jumu, Jupiter,
jvl, Jwa, Kah, KaiR1D, Kal1, Kap-alpha3, Karl, Karybeta3, Kat60, kat80, kcc, Kcmf1, Kdm3, Kdm4B, Kdm5, kdn, Kdsr, Keap1, kel, kermit, key, Khc, Khc-73, kibra, kin17,
kis, kkv, klar, Klc, KLHL18, Klp68D, Klp98A, Kmn2, ko, Kots, Kpc1, Kpc2, kra, kraken, kri, KrT95D, krz, ksr, kst, kuk, Kul, kuz, Kyat, l(1)G0004, l(1)G0320,
l(2)05287, l(2)05714, l(2)09851, l(2)34Fd, l(2)37Bb, l(2)dtl, l(2)gd1, l(2)gl, l(2)k09022, l(2)k09848, l(2)k09913, l(2)k10201, l(2)k14505, l(3)04053, l(3)05822, l(3)72Dn, l(3)73Ah, l(3)87Df, l(3)L1231, l(3)mbt, l(3)neo38, l(3)neo43, l(3)psg2, lab, Lac,
lace, Lam, lama, Lamp1, Lamtor3, Lamtor4, Lamtor5, lap, Lap1, lark, larp, Larp4B, Las, Lasp, lawc, Lcp9, Ldh, Leash, lectin-22C, lectin-24Db, Lerp, Letm1, LeuRS, LeuRS-m, levy,
lgs, Lhr, lig, lili, lilli, Lim1, LIMK1, lin, lin-52, Lint-1, Lip4, Liprin-beta, Lipt1, Lipt2, Lis-1, Lk6, Lkb1, Lmpt, lncRNA:CR30055, lncRNA:CR31044, lncRNA:CR31840, lncRNA:CR32368, lncRNA:CR32582, lncRNA:CR32636, lncRNA:CR32660,
lncRNA:CR33963, lncRNA:CR33987, lncRNA:CR34335, lncRNA:CR42549, lncRNA:CR42646, lncRNA:CR42657, lncRNA:CR42861, lncRNA:CR42862, lncRNA:CR43130, lncRNA:CR43431, lncRNA:CR43436, lncRNA:CR43459, lncRNA:CR43650, lncRNA:CR43651, lncRNA:CR43686, lncRNA:CR43716, lncRNA:CR43765, lncRNA:CR43808, lncRNA:CR43830, lncRNA:CR43928, lncRNA:CR43963, lncRNA:CR44034, lncRNA:CR44068, lncRNA:CR44078, lncRNA:CR44091,
lncRNA:CR44092, lncRNA:CR44096, lncRNA:CR44103, lncRNA:CR44149, lncRNA:CR44209, lncRNA:CR44222, lncRNA:CR44294, lncRNA:CR44316, lncRNA:CR44331, lncRNA:CR44339, lncRNA:CR44365, lncRNA:CR44392, lncRNA:CR44415, lncRNA:CR44417, lncRNA:CR44421, lncRNA:CR44440, lncRNA:CR44441, lncRNA:CR44517, lncRNA:CR44536, lncRNA:CR44546, lncRNA:CR44547, lncRNA:CR44605, lncRNA:CR44619, lncRNA:CR44651, lncRNA:CR44681,
lncRNA:CR44709, lncRNA:CR44713, lncRNA:CR44723, lncRNA:CR44733, lncRNA:CR44759, lncRNA:CR44762, lncRNA:CR44763, lncRNA:CR44764, lncRNA:CR44773, lncRNA:CR44784, lncRNA:CR44805, lncRNA:CR44809, lncRNA:CR44810, lncRNA:CR44826, lncRNA:CR44895, lncRNA:CR44936, lncRNA:CR44966, lncRNA:CR44985, lncRNA:CR45030, lncRNA:CR45052, lncRNA:CR45168, lncRNA:CR45187, lncRNA:CR45215, lncRNA:CR45221, lncRNA:CR45251,
lncRNA:CR45267, lncRNA:CR45306, lncRNA:CR45321, lncRNA:CR45363, lncRNA:CR45444, lncRNA:CR45474, lncRNA:CR45541, lncRNA:CR45552, lncRNA:CR45595, lncRNA:CR45618, lncRNA:CR45632, lncRNA:CR45645, lncRNA:CR45650, lncRNA:CR45660, lncRNA:CR45668, lncRNA:CR45678, lncRNA:CR45906, lncRNA:CR45911, lncRNA:CR45937, lncRNA:CR45939, lncRNA:CR46075, lncRNA:CR46085, lncRNA:CR46090, lncRNA:CR46119, lncRNA:CR46257,
lncRNA:CR46336, lncRNA:Hsromega, lncRNA:marge, lncRNA:roX1, lncRNA:roX2, Lnk, lobo, loco, loj, lola, lolal, Lon, lost, LPCAT, Lpin, Lpt, Lrch, LRP1, Lrpprc2, LRR, Lrr47, Lrt, LSm1, LSm7, Ltn1,
LTV1, lute, lwr, LysRS, Lztr1, m-cup, Mad, Mad1, mad2, maf-S, MAGE, magu, mahj, Mal-A5, mam, mamo, Map205, Map60, MAPk-Ak2, Mapmodulin, Marf, mars, mask, Mat1, mats,
Mau2, Max, mbc, MBD-like, MBD-R2, mbf1, Mbs, mbt, Mcad, Mccc1, Mcm10, Mcm2, Mcm6, Mcm7, Mcr, MCTS1, MCU, mdlc, Mec2, Med, MED1, MED10, MED11, MED14, MED15,
MED16, MED17, MED19, MED20, MED21, MED22, MED23, MED24, MED25, MED27, MED30, MED31, MED4, MED6, MED7, MED9, Megf8, mei-38, mei-41, mei-P22, mei-S332, meigo, Mekk1, Meltrin, Membrin,
Men-b, MEP-1, Mer, MESK2, meso18E, MESR4, MESR6, Met, MetRS-m, Mettl3, Mettl5, mew, Mfap1, Mfe2, mfr, mfrn, MFS10, MFS14, MFS15, MFS16, Mgat1, Mgat2, Mgat4a, mge, mgr,
Mgstl, mh, Mhcl, Mi-2, mib1, Mical, MICAL-like, mid, mIF2, mIF3, Miga, milt, mim, mio, mip120, mip40, mir-2491, mir-2501, mir-303, mir-308, mir-318, mir-3643, mir-3645, mir-4910, mir-4911,
mir-4949, mir-4957, mir-4962, mir-4968, mir-4974, mir-4978, mir-4980, mir-4981, mir-9374, mir-982, mir-994, mir-995, Miro, mirr, Mitofilin, mkg-p, Mkk4, MKP-4, Mkp3, Mkrn1, Mlc-c, mld, mldr, mlt, Mms19,
mms4, mmy, Mnat9, mnd, Mnn1, Mo25, Mob2, Mob4, mod, Moe, mof, Mon1, moody, mop, mor, Mov10, Mpc1, Mpcp2, Mpp6, Mppe, Mps1, MRG15, Mrgn1, mri, mrj,
Mrm2, mRNA-cap, MRP, mRpL1, mRpL10, mRpL11, mRpL12, mRpL13, mRpL15, mRpL16, mRpL19, mRpL2, mRpL22, mRpL23, mRpL24, mRpL27, mRpL3, mRpL34, mRpL35, mRpL38, mRpL39, mRpL4, mRpL40, mRpL41, mRpL42,
mRpL47, mRpL48, mRpL50, mRpL52, mRpL53, mRpL55, mRpL9, mRpS10, mRpS11, mRpS16, mRpS18A, mRpS2, mRpS21, mRpS23, mRpS26, mRpS30, mRpS6, mrt, msb1l, Msh6, msi, msk, msl-1, msl-2, msl-3,
msn, Msp300, msps, Mst85C, Mtap, mtd, mTerf3, mtgo, mth, mthl1, mthl10, mthl14, mthl7, mthl8, Mtl, Mtmr6, Mtpalpha, mts, mtsh, mtSSB, mTTF, mu2, mub, muc, Mul1,
Mur11Da, Mur2B, mura, mus101, mus301, mus304, mus81, muskelin, mute, Muted, Mvd, Mvl, Myb, Mybbp1A, Myd88, myo, Myo95E, MYPT-75D, mys, N, Naa20A, Naa30A, Naa35, Naa40, Naa60,
Naa80, Nacalpha, nAChRbeta3, NaCP60E, Nadk1a, Nadk1b, Nak, nanos, NANS, Nap1, NaPi-III, Naprt, Nasp, NAT1, Naus, Naxe, NC2alpha, ncd, nclb, Ncoa6, ND-13A, ND-13B, ND-18, ND-20, ND-23,
ND-24, ND-39, ND-42, ND-51, ND-75, ND-ACP, ND-AGGG, ND-ASHI, ND-B14.5A, ND-B14.7, ND-B15, ND-B16.6, ND-B17, ND-B17.2, ND-B18, ND-B22, ND-B8, ND-PDSW, ND-SGDH, Ndc1, Ndc80, Ndf, NdufA3, NdufV3, neb,
Neb-cGP, nebu, Nedd4, Nedd8, nej, Nelf-A, Nelf-E, nemy, Neos, Nep1, Nep3, Nep7, Nepl19, Nepl20, nero, neur, Nf-YA, Nf-YB, Nf-YC, Nf1, Nhe3, NHP2, NimC4, ninaG, NiPp1,
Nipped-A, Nipped-B, Nipsnap, NitFhit, NK7.1, NKAIN, Nle, Nlp, nmd, Nmdmc, nmo, Nmt, Nnf1a, Nnp-1, Noa36, Noc3, nocte, nod, noi, Non1, nonA-l, Nop10, Nop17l, Nop56, Nopp140,
Nost, Not1, Not10, Not11, NP15.6, Npc2b, Nph, Npl4, Nprl2, Nprl3, Nrd1, Nrg, nrv1, nrv2, Nrx-IV, Ns1, Ns2, Ns3, Nse1, Nsf2, nsl1, nSMase, Nt5a, Nt5c, Ntan1,
Ntf-2, NTPase, NtR, Nuak, Nubp2, Nubpl, NUCB1, nudC, nudE, nuf, Nuf2, Nulp1, numb, Nup107, Nup153, Nup154, Nup160, Nup205, Nup35, Nup358, Nup37, Nup50, Nup54, Nup62, Nup75,
Nup93-1, Nup93-2, Nup98-96, nw, nwk, nxf4, Nxt1, O-fut1, O-fut2, oaf, Oatp30B, Oatp74D, obe, Obp93a, Obp99b, oc, Ocrl, Oda, Odj, Oga, Ogdh, Ogg1, okr, opa, Opa1,
Opbp, Optix, or, Or67b, Or88a, Or9a, orb2, Orc2, Orc3, Orc5, Orcokinin, Orct2, org-1, orion, ORMDL, Orp8, osa, Osbp, osi, Osi24, osp, Ost48, OstDelta, otp, out,
ova, ox, oxt, oys, p, p23, p24-1, P32, p38a, p47, P58IPK, P5CDh1, P5cr, P5cr-2, pAbp, Pabp2, Paf-AHalpha, Paip1, Pak, Pak3, Pal1, pall, PAN2, PAN3, papi,
PAPLA1, Papst2, Paris, parvin, Past1, Pat1, Patj, Patronin, pav, Pax, Pbgs, pbl, Pbp49, Pc, PCB, Pcf11, pch2, pck, Pcl, pcm, PCNA2, pcs, pcx, PDCD-5, Pde11,
Pde6, Pde8, pdgy, Pdhb, Pdk, Pdk1, Pdp, Pdrg1, pds5, PDZ-GEF, peb, Pect, Pef, PEK, peng, Pep, Peritrophin-A, Pex1, Pex10, Pex11ab, Pex14, Pex16, Pex19, Pex3, Pex6,
Pfdn1, Pfdn5, Pfdn6, Pgam5, Pgant1, Pgant7, PGAP5, Pgi, Pgk, Pglym78, ph-d, ph-p, Phae1, Phb2, PheRS-m, Phf5a, PhKgamma, phr6-4, Phs, phtf, phu, PI31, Pi3K21B, Pi3K68D, Pi4KIIIalpha,
pic, pico, Piezo, Pif1A, Pif1B, PIG-A, PIG-B, PIG-C, PIG-F, PIG-G, PIG-M, PIG-N, PIG-O, PIG-T, PIG-U, PIG-V, PIG-Wa, PIG-Wb, PIG-X, PIG-Z, pigeon, pigs, Pih1D1, pim, Pink1,
Pis, pita, Pits, Pitslre, Pka-C1, Pka-C3, Pka-R2, pkaap, Pkc98E, PKD, Pkn, Plap, Plc21C, PLCXD, Pldn, Plekhm1, PlexA, PlexB, Pli, pll, Plod, Plp, plu, plx, Plzf,
PMCA, Pmm2, Pmvk, Pngl, PNPase, pns, pnt, pnut, PNUTS, Poc1, pod1, poe, Pof, PolA1, PolA2, PolD1, PolD2, PolD3, POLDIP2, PolE1, PolE2, PolI, polo, PolQ, Polr1C,
Polr1D, Polr1F, Polr1H, Polr2A, Polr2B, Polr2E, Polr2F, Polr2H, Polr2J, Polr2K, Polr2L, Polr3C, Polr3D, Polr3E, Polr3I, Polr3K, polybromo, Pomp, pont, Pop1, Pop2, Pop4, Pop5, por, porin,
POSH, Poxm, Pp1-87B, Pp1alpha-96A, Pp2C1, Pp4-19C, Ppa, ppan, Ppat-Dpck, ppk5, PPO3, Ppox, PPP4R2r, pps, Ppt1, Ppt2, PpV, pr, prage, PRAS40, prd1, pre-lola-G, pre-mod(mdg4)-AA, pre-mod(mdg4)-AB, pre-mod(mdg4)-AD,
pre-mod(mdg4)-AE, pre-mod(mdg4)-C, pre-mod(mdg4)-E, pre-mod(mdg4)-N, pre-mod(mdg4)-O, pre-mod(mdg4)-U, pre-mod(mdg4)-V, pre-mod(mdg4)-W, pre-mod(mdg4)-X, pre-mod(mdg4)-Y, prel, Prestin, PRL-1, prod, promL, ProRS-m, Prosalpha2, Prosalpha3, Prosalpha4, Prosalpha5, Prosbeta1, Prosbeta2, Prosbeta3, Prosbeta5, Prosbeta6,
Prosbeta7, Prp18, Prp19, Prp3, Prp31, Prp4k, Prps, prtp, Prx2, Prx3, Prx6a, ps, Psc, Psf3, PsGEF, Psn, psq, pst, Pten, pths, Ptip, PTP-ER, Ptp10D, Ptp36E, Ptp4E,
Ptp52F, Ptp61F, Ptpa, Ptpmeg, Ptpmeg2, Ptx1, puc, puf, pum, puml, Pus1, Pus10, Pus7, put, Pvf3, Pvr, px, Pxt, pygo, Pym, Pyroxd1, pyx, pzg, QIL1, r-l,
r2d2, Rab10, Rab14, Rab18, Rab2, Rab21, Rab23, Rab26, Rab27, Rab30, Rab35, Rab39, Rab3GAP1, Rab4, Rab5, Rab6, Rab7, Rab8, Rabex-5, RabGGTa, RabGGTb, RabX6, Rac1, Rack1, Rad23,
Rad60, Rad9, Rae1, RAF2, RagC-D, Rala, RalGPS, Ran, Ranbp21, RanBPM, RanGAP, Rap1, RapGAP1, raptor, ras, Ras64B, RasGAP1, raskol, RASSF8, Rat1, rau, raw, Rbcn-3B, Rbfox1, Rbm13,
Rbp1-like, Rbpn-5, Rbsn-5, Rca1, Rcd-1, Rcd4, Rcd5, rdgA, rdgBbeta, rdgC, rdog, rdx, Reck, RecQ4, ReepA, ReepB, Ref1, REG, Reg-5, Regnase-1, regucalcin, Rel, Remo, Reph, Reps,
REPTOR, retm, Rev1, RfC3, RfC38, RfC4, RFeSP, Rfx, rg, Rh5, Rhau, rhea, Rheb, rho-7, Rho1, RhoBTB, RhoGAP100F, RhoGAP16F, RhoGAP19D, RhoGAP1A, RhoGAP54D, RhoGAP68F, RhoGAP71E, RhoGAP92B, RhoGAP93B,
RhoGDI, RhoGEF3, RhoGEF4, RhoU, Ric, ric8a, rictor, Rif1, rig, Rilpl, Rim2, rin, Rint1, RIOK2, Rip11, Ripalpha, Rlip, RluA-1, Rm62, Rme-8, RN-tre, RNASEK, RNaseZ, Rnf146, rnh1,
rno, Rnp4F, RnpS1, RnrS, ro, robo1, Roc2, rod, Roe1, rogdi, roh, Rok, Root, Rop, roq, RPA1, RpL10, RpL10Ab, RpL11, RpL13A, RpL14, RpL15, RpL17, RpL18, RpL18A,
RpL19, RpL21, RpL22, RpL23, RpL23A, RpL24, RpL24-like, RpL27, RpL27A, RpL28, RpL29, RpL3, RpL30, RpL31, RpL32, RpL34b, RpL35, RpL35A, RpL36, RpL36A, RpL37-1, RpL37A, RpL38, RpL4, RpL40,
RpL41, RpL5, RpL6, RpL7, RpL7A, RpL8, RpL9, RpLP0, RpLP0-like, RpLP1, RpLP2, Rpn1, Rpn10, Rpn13, Rpn2, Rpn3, Rpn6, Rpn7, Rpn8, Rpn9, Rpp14a, Rpp20, Rpp21, Rpp30, RpS10a,
RpS11, RpS13, RpS14a, RpS14b, RpS15, RpS15Aa, RpS16, RpS18, RpS19a, RpS19b, RpS2, RpS20, RpS23, RpS24, RpS25, RpS26, RpS27, RpS27A, RpS28a, RpS28b, RpS29, RpS3, RpS30, RpS3A, RpS4,
RpS5a, RpS6, RpS7, RpS8, Rpt2, Rpt3, Rpt4, Rrp1, Rrp40, Rrp42, Rrp47, Rrp5, Rrp6, Rs1, Rsph3, rswl, Rtc1, Rtca, Rtel1, Rtf1, Rtnl1, rtv, Rubicon, rudhira, rumi,
rump, rut, rux, RYBP, S, S1P, S6k, S6KL, SAK, salm, Sans, Sap-r, Sap130, Sap30, Sap47, Sar1, Sara, Sarm, Sas-4, Sas10, sau, sax, sba, Sbat, sbb,
Sbf, Sc2, scaf6, SCaMC, scaRNA:MeU5-C46, scat, SCCRO3, SCCRO4, Sce, Scgbeta, Schip1, schlank, Scm, scny, SCOT, Scox, ScpX, scra, scramb1, scramb2, scrib, Scsalpha1, ScsbetaA, ScsbetaG, sd,
Sdc, Sdhaf3, SdhB, sdk, sds22, sdt, sea, Sec10, Sec20, Sec24AB, Sec24CD, Sec3, Sec31, Sec6, Sec61alpha, Sec61beta, Sec63, Sec71, Sec8, Secp43, SecS, sei, Seipin, SelG, SelR,
Sem1, Sema1a, Sema1b, Sema5c, senju, Septin1, Septin4, Serinc, SerRS, SerT, sesB, Sesn, Set, Set2, Set8, Setd3, Setx, Sf3a1, Sf3a2, Sf3b1, Sf3b2, Sf3b6, sff, Sfp24F, Sfp26Ad,
Sfxn2, Sgf11, Sgf29, sgg, sgl, sgll, Sgt, Sgt1, sha, Shc, shep, shg, shi, Shmt, shn, shot, Shrm, shtd, shv, sicily, sick, sigmar, Sik3, Sil1, sima,
simj, Sin1, Sin3A, sina, sinu, sip3, Sirt1, Sirt2, Sirt4, Sirt6, Sirt7, Sirup, siz, Sk2, Ski6, Skp2, SkpA, SkpB, sktl, sky, sl, Slbp, sle, slgA, Slh,
Slik, Slimp, SLIRP1, SLIRP2, Slmap, slmb, slmo, slo, sloth1, sloth2, slpr, sls, Slu7, slx1, smash, SMC1, SMC2, SMC6, SmD2, SmD3, SmE, SmF, smg, Smg5, Smg6,
smo, Smox, Smurf, Smyd4-4, Smyd5, Snap29, Snapin, sncRNA:204, sncRNA:641, sncRNA:649, sncRNA:CR43603, snf, SNF4Agamma, sno, Snoo, snoRNA:229, snoRNA:Dek-a, snoRNA:Irbp-a, snoRNA:M, snoRNA:Me18S-A1576, snoRNA:Me18S-A469, snoRNA:Me18S-C1096, snoRNA:Me18S-C1366, snoRNA:Me18S-C1831, snoRNA:Me18S-C419,
snoRNA:Me18S-G1620, snoRNA:Me28S-A2113, snoRNA:Me28S-A774a, snoRNA:Me28S-A774b, snoRNA:Me28S-C3227a, snoRNA:Me28S-C3227b, snoRNA:Me28S-G2173, snoRNA:Me28S-G3081a, snoRNA:Me28S-G3255a, snoRNA:Me28S-G980, snoRNA:Me28S-U2134b, snoRNA:Me28S-U3344a, snoRNA:Or-aca2, snoRNA:Or-aca4, snoRNA:Or-aca5, snoRNA:Or-CD11a, snoRNA:Or-CD11b, snoRNA:Or-CD11c, snoRNA:Or-CD8, snoRNA:Psi18S-1275, snoRNA:Psi18S-1295, snoRNA:Psi18S-1347a, snoRNA:Psi18S-176, snoRNA:Psi18S-920, snoRNA:Psi28S-1232,
snoRNA:Psi28S-2444, snoRNA:Psi28S-2562, snoRNA:Psi28S-2626, snoRNA:Psi28S-2648, snoRNA:Psi28S-2949, snoRNA:Psi28S-3342, snoRNA:U14:30Ea, snoRNA:U49:66Da, Snp, Snrk, snRNA:U6:96Ac, snRNP-U1-70K, snRNP-U1-C, SNRPG, Snup, Snx1, Snx16, Snx21, Snx27, Snx3, sob, Sobp, Socs16D, Socs36E, Sod1,
Sod2, Sodh2, sofe, sol, solo, Son, Sos, sowah, Sox14, Sox21b, SoxN, SoYb, sp3, spag, spartin, spas, Spase22-23, Spase25, Spc105R, Spc25, spdi, SpdS, Spec2, spel1, spen,
spg, spi, spict, spin, spir, spirit, Spn, spn-A, spn-E, spn-F, Spn55B, Spn88Eb, SPoCk, spoon, Spp, SppL, Spred, spri, Spt, Spt-I, Spt20, Spt5, Spt6, Spt7, Sptr,
Sptz, spz3, sqd, sqh, Sqor, sra, Sras, SREBP, Srg3, srl, Srp14, Srp54, Srp54k, Srp9, Srrm1, Srrm234, Sry-alpha, Sry-beta, Sry-delta, Ssb-c31a, Ssdp, Sse, Ssl1, ssp3, sstn,
Ssu72, St2, sta, stas, Stat92E, stau, stc, step, sti, stil, Sting, stl, stmA, Stoml2, strat, Strip, Strump, Stt3A, Stt3B, STUB1, stumps, stv, stwl, stx, sty,
Su(dx), Su(fu), Su(H), Su(P), su(sable), Su(Tpl), Su(var)2-10, Su(var)2-HP2, Su(var)205, su(w[a]), Su(z)12, Su(z)2, sub, Sulf1, sun, Sur-8, Surf6, SuUR, Suv3, Svil, svr, sw, swa, Sxl, syd,
Syn2, Synd, Syp, Sys1, Syx13, Syx17, Syx18, Syx1A, Syx4, Syx6, Syx7, T48, Tab2, Taf1, Taf10, Taf10b, Taf12, TAF1B, TAF1C-like, Taf2, Taf4, Taf5, Taf6, Taf9, tai,
Tailor, Tak1, tal-1A, tal-2A, tal-3A, tal-AA, tamo, Tango10, Tango2, Tango5, Tango6, Tango9, tank, tant, Tapdelta, tara, Tasp1, Tbc1d15-17, Tbc1d22, TBC1D5, TBC1d7, Tbc1d8-9, Tbcc, Tbcd, Tbce,
Tbp, TBPH, Tcs1, Tcs3, Tcs4, Tcs5, tef, tefu, Teh3, tej, Ten-a, tey, TFAM, Tfb1, Tfb4, TfIIA-L, TfIIA-S, TfIIEalpha, TfIIEbeta, TfIIFbeta, TfIIS, Tgi, tgo, TH1, THADA,
THG, tHMG1, thoc5, thoc6, thoc7, thr, Tif-IA, Tim17b, Tim17b1, Tim23, Tim8, Tim9a, Timp, tin, Tina-1, tinc, tio, Tis11, tko, Tlk, Tm1, Tmem214, TMEM216, Tmem43, Tmem63,
Tmep, Tmf, Tmhs, tmod, Tmx3, tnc, Tnks, Tnpo, Tnpo-SR, Tob, toc, tok, Tollo, Tom40, Tomosyn, Top1, Top2, Top3beta, tos, toy, TP53INP, Tpc1, TpnC73F, Tpst, Tpt,
tra, Traf4, Traf6, tral, TRAM, trbd, trc, Trc8, Treh, Trf, Trf2, Trf4-1, trh, trio, Trissin, Trl, Trmt112, Trmt6, tRNA:Asp-GTC-1-4, tRNA:Gln-TTG-2-1, tRNA:Glu-CTC-3-1, tRNA:Gly-TCC-1-2, tRNA:iMet-CAT-1-4, tRNA:iMet-CAT-1-5, tRNA:Leu-TAA-2-1,
tRNA:Met-CAT-1-1, tRNA:Met-CAT-1-2, tRNA:Pro-CGG-2-3, tRNA:Ser-GCT-1-1, tRNA:Ser-GCT-2-4, tRNA:Ser-GCT-2-5, tRNA:Thr-AGT-1-4, tRNA:Trp-CCA-2-2, tRNA:Tyr-GTA-1-7, tRNA:Tyr-GTA-1-8, tRNA:Val-CAC-1-1, tRNA:Val-TAC-1-1, trol, Trp1, Trpgamma, TrpRS, trr, Trs31, trsn, trx, Trxr1, TrxT, Tsc1, Tsen15, Tsen2,
Tsen34, Tsen54, Tsf2, TSG101, Tsp26A, Tsp39D, Tsp3A, Tsp42Ed, Tsp42Ee, Tsp42Eg, Tsp42El, Tsp5D, Tsp66E, Tsp86D, Tsp96F, tsr, Tsr1, tst, tsu, Ttc1, Ttc19, tth, ttk, TTLL12, TTLL4B,
TTLL5, ttv, tty, tub, tum, tun, Tusp, tutl, tweek, twf, tws, twz, Txl, tyn, tzn, U2A, U3-55K, Uba1, Uba2, Uba3, Uba5, Ubc2, Ubc4, Ubc6, UbcE2H,
Ube3a, Ube4A, Ube4B, Ubi-p63E, UBL3, Ubr1, Ubr3, Uch, Uch-L5, Uck, Ucp4A, udd, Uev1A, Ufc1, Ufd1, Ufsp1, Ugalt, Uggt, Ugt303B2, Ugt316A1, Ugt36A1, Uhg1, Uhg2, Uhg4, Uhg5,
Ulp1, unc-104, Unc-115a, unc-119, unc-4, unc-5, Unc-76, uncNacbeta, unk, uno, Unr, Upf2, upSET, UQCR-11, UQCR-14, UQCR-6.4, UQCR-C1, UQCR-C2, UQCR-Q, uri, Uros1, Use1, Usf, ush, Usp10,
Usp12-46, Usp15-31, Usp16-45, Usp2, Usp20-33, Usp30, Usp32, Usp47, Usp5, Usp7, Utx, Uvrag, Uxs, Uxt, uzip, ValRS, Vamp7, Vang, vap, Vap33, vas, Vav, velo, VepD, ver,
vers, vg, Vha100-2, Vha14-1, Vha16-1, Vha26, Vha36-1, Vha55, Vha68-2, VhaAC45, VhaM9.7-c, VhaSFD, Vhl, viaf, vib, vig, vig2, vih, vimar, Vinc, vlc, vls, Vml, Vps13D, Vps16A,
Vps16B, Vps20, Vps24, Vps26, Vps28, Vps29, Vps33B, Vps36, Vps39, Vps50, Vps60, vret, Vrp1, Vsx1, Vsx2, Vta1, Vti1a, wac, wake, wap, wapl, wash, WASp, waw, Wbp2,
wcd, wcy, wdb, Wdr24, Wdr37, Wdr62, Wdr81, Wdr82, Wdr92, wech, Wee1, wg, wge, wkd, wls, wmd, Wnk, woc, Wsck, wtrw, wts, wuho, wus, x16, Xbp1,
Xe7, xit, XNP, Xpac, Xpd, Xrcc2, yata, yem, yin, yki, Ykt6, YL-1, Yod1, Ype, yps, yrt, Ythdc1, yuri, z, Z600, Zaf1, ZAP3, ZC3H3, zda, Zdhhc8,
zetaCOP, zf30C, Zfrp8, Ziz, Zmynd8, ZnT49B, ZnT63C, ZnT77C, zpg, zuc, Zwilch, Zyx
